# EPIC1 (epigenetically induced MYC interacting lncRNA 1)

Organism: Homo sapiens
Source: LncTarD

Positively regulated targets (5):
- AKT1 (AKT serine/threonine kinase 1): Breast cancer, AKT signaling pathway(+); Ovarian cancer, AKT signaling pathway(+); PMID 32810332
- Cyclin D: Colon cancer, cancer progression(+);cell growth(+);cell proliferation(+);cell migration(+);cell invasion(+); PMID 33170148
- MYC (MYC proto-oncogene, bHLH transcription factor): Colon cancer, interact with protein, cancer progression(+);cell growth(+);cell proliferation(+);cell migration(+);cell invasion(+); PMID 33170148
- CDK9 (cyclin dependent kinase 9): Colon cancer, cancer progression(+);cell growth(+);cell proliferation(+);cell migration(+);cell invasion(+); PMID 33170148
- Cyclin A: Colon cancer, cancer progression(+);cell growth(+);cell proliferation(+);cell migration(+);cell invasion(+); PMID 33170148

Negatively regulated targets (1):
- MEF2D (myocyte enhancer factor 2D): Osteosarcoma, ubiquitination, cell viability(-);cell invasion(-); PMID 30703420

Targets, other relation (1):
- YAP1 (Yes1 associated transcriptional regulator): Pancreatic cancer, interact with protein, cell cycle(+);cell growth(+); PMID 31810603
